Disease: Tetany
Species: Homo sapiens
Database: Rat Genome Database disease ontology annotations
Description: A disorder characterized by muscle twitches, cramps, and carpopedal spasm, and when severe, laryngospasm and seizures. This condition is associated with unstable depolarization of axonal membranes, primarily in the peripheral nervous system. Tetany usually results from HYPOCALCEMIA or reduced serum levels of MAGNESIUM that may be associated with HYPERVENTILATION; HYPOPARATHYROIDISM; RICKETS; UREMIA; or other conditions. (From Adams et al., Principles of Neurology, 6th ed, p1490)
Identifier: DOID:9008449
Synonyms: Neonatal Tetanies; Neonatal Tetany; Spasmophilia; Spasmophilias; Tetanies; Tetanilla
Parent terms: is a Neuromuscular Manifestations; is a Hypocalcemia
Evidence codes: EXP inferred from experiment; IAGP association of genotype and phenotype; ISO sequence orthology

Genes annotated directly (3):
- AKAP5 (A-kinase anchoring protein 5): ISO PMID:12542670
- CNNM2 (cyclin and CBS domain divalent metal cation transport mediator 2): EXP from CTD PMID:23027747
- GNAS (GNAS complex locus): IAGP from ClinVar PMID:11784876
